Relations of Homo sapiens ACY1 in MSigDB transcription factor motif sets, through Pathway Commons

ACY1 has its expression controlled by LEF1; MAX; MYC; NR1H3; OR5I1; RXRB; SP1.